Relations of Homo sapiens FEM1A in curated interaction databases, through Pathway Commons

FEM1A interacts with ACAA1 (IntAct/BioGRID) [PMID 32296183]; ADD2 (BioGRID) [PMID 33961781]; ADD3 (BioGRID) [PMID 33961781]; AMBRA1 (BioGRID) [PMID 33961781]; ANLN (IntAct/BioGRID) [PMID 26496610]; ARHGAP8 (BioGRID) [PMID 33961781]; ARNT (BioGRID) [PMID 33961781]; ARPIN (BioGRID) [PMID 33961781]; BMP8B (BioGRID) [PMID 33961781]; CCDC102A (BioGRID) [PMID 33961781]; CDK17 (IntAct/BioGRID) [PMID 26186194, 28514442, 33961781]; CFAP298 (BioGRID) [PMID 33961781]; CHP1 (BioGRID) [PMID 33961781]; CILP2 (BioGRID) [PMID 33961781]; CLCN3 (BioGRID) [PMID 33961781]; CLCN5 (BioGRID) [PMID 33961781]; CPSF6 (BioGRID) [PMID 33961781]; CPSF7 (BioGRID) [PMID 33961781]; CSTF1 (BioGRID) [PMID 33961781]; CSTF2T (BioGRID) [PMID 33961781]; CSTF3 (BioGRID) [PMID 33961781]; CUL2 (IntAct/BioGRID) [PMID 21145461, 33961781]; CUL5 (IntAct/BioGRID) [PMID 28514442, 33961781]; CYP2S1 (BioGRID) [PMID 33961781]; DARS2 (BioGRID) [PMID 33961781].
FEM1A interacts with DCAF15 (BioGRID) [PMID 31452512]; DCLK1 (IntAct/BioGRID) [PMID 32707033]; DDA1 (BioGRID) [PMID 33961781]; DDX49 (BioGRID) [PMID 33961781]; DHRS3 (BioGRID) [PMID 33961781]; DISC1 (IntAct) [PMID 31413325]; EEPD1 (BioGRID) [PMID 33961781]; EGLN3 (BioGRID) [PMID 26972000]; ELAVL1 (BioGRID) [PMID 19322201]; ELOB (BioGRID) [PMID 31253590, 33961781]; ELOC (BioGRID) [PMID 33961781]; ERCC6L (BioGRID) [PMID 33961781]; ETFRF1 (BioGRID) [PMID 33961781]; FAM120B (BioGRID) [PMID 33961781]; FBXL14 (BioGRID) [PMID 33961781]; GOLGA6L9 (IntAct/BioGRID) [PMID 32296183]; GPAT4 (BioGRID) [PMID 33961781]; GRIPAP1 (BioGRID) [PMID 33961781]; HIF1AN (BioGRID) [PMID 26972000, 33961781]; HOOK3 (BioGRID) [PMID 33961781]; INCA1 (IntAct/BioGRID) [PMID 32296183]; INTS10 (BioGRID) [PMID 33961781]; INTS13 (BioGRID) [PMID 33961781]; INTS14 (BioGRID) [PMID 33961781]; KIF20A (BioGRID) [PMID 33961781].
FEM1A interacts with KIFC3 (IntAct/BioGRID) [PMID 32296183]; KLHL26 (BioGRID) [PMID 33961781]; LAD1 (BioGRID) [PMID 33961781]; LRCH2 (BioGRID) [PMID 33961781]; LRWD1 (BioGRID) [PMID 33961781]; MAGOH (IntAct/BioGRID) [PMID 26496610]; MALT1 (IntAct/BioGRID) [PMID 32296183]; MGME1 (BioGRID) [PMID 33961781]; MRPL51 (BioGRID) [PMID 33961781]; MTMR1 (BioGRID) [PMID 33961781]; MTO1 (BioGRID) [PMID 33961781]; MYOM3 (IntAct/BioGRID) [PMID 32296183]; MYZAP (BioGRID) [PMID 33961781]; NACC2 (BioGRID) [PMID 33961781]; NDUFAB1 (IntAct/BioGRID) [PMID 32296183]; NDUFAF4 (BioGRID) [PMID 33961781]; NDUFAF7 (BioGRID) [PMID 33961781]; NGEF (BioGRID) [PMID 33961781]; NLRP3 (IntAct/BioGRID) [PMID 26496610]; OGFOD1 (IntAct/BioGRID) [PMID 32296183]; OXNAD1 (BioGRID) [PMID 33961781]; PDCD2L (BioGRID) [PMID 33961781]; PIK3CB (BioGRID) [PMID 33961781]; PLCG1 (BioGRID) [PMID 33961781]; POLR2M (BioGRID) [PMID 33961781].
FEM1A interacts with PRKRIP1 (BioGRID) [PMID 33961781]; PTGER4 (BioGRID) [PMID 16424369]; PWWP3A (BioGRID) [PMID 33961781]; RAVER1 (BioGRID) [PMID 33961781]; RBM6 (BioGRID) [PMID 33961781]; RBPMS (BioGRID) [PMID 33961781]; RNF113A (BioGRID) [PMID 33961781]; RPP25L (BioGRID) [PMID 33961781]; RRBP1 (BioGRID) [PMID 33961781]; RTKN (BioGRID) [PMID 33961781]; SGO2 (BioGRID) [PMID 33961781]; SLBP (BioGRID) [PMID 28118078, 33961781]; SLX4IP (BioGRID) [PMID 33961781]; ST14 (BioGRID) [PMID 33961781]; TCEAL1 (IntAct/BioGRID) [PMID 19615732]; TEDC2 (BioGRID) [PMID 33961781]; TMEM9 (BioGRID) [PMID 33961781]; TOP3A (BioGRID) [PMID 33961781]; TOP3B (BioGRID) [PMID 35748872]; TRMT1L (BioGRID) [PMID 33961781]; TRMT44 (BioGRID) [PMID 33961781]; UBR1 (BioGRID) [PMID 33961781]; UBXN6 (BioGRID) [PMID 33961781]; VIRMA (BioGRID) [PMID 29507755]; VPS26B (BioGRID) [PMID 33961781].
FEM1A interacts with WASF2 (HPRD) [PMID 11559703]; WWC1 (BioGRID) [PMID 33961781]; WWOX (IntAct/BioGRID) [PMID 32296183]; ZNF219 (IntAct/BioGRID) [PMID 28514442, 33961781]; ZNF830 (BioGRID) [PMID 33961781].
FEM1A is in a complex with CUL2 (IntAct) [PMID 14681455, 22649776, 27222660, 33398168]; ELOB (IntAct) [PMID 14681455, 22649776, 27222660, 33398168]; ELOC (IntAct) [PMID 14681455, 22649776, 27222660, 33398168]; RBX1 (IntAct) [PMID 14681455, 22649776, 27222660, 33398168].